Periepithelial fibroblast, urethra female
Homo sapiens, Human Reference Atlas ASCT+B tables

Located in: lamina propria of female urethra
Organ: urethra female
References: DOI: 10.1002/path.5751

Gene markers (3):
PLPPR4, SLC14A1, PDGFRA
